Organism: Homo sapiens
Source: Harmonizome dataset Pathway Commons Protein-Protein Interactions
Set type: interacting protein
Association: protein-protein associations from low-throughput or high-throughput protein-protein interaction data
Measurement: association by data aggregation

Genes (902):
ATAD3A, POLR2C, FUS, ABT1, GNA14, HNRNPK, G3BP2, HSPA5, AUH, RPS12, CHCHD1, GSDME, TP53, DOCK2, MORF4L1, HNF4A, PFKM, SEPTIN2, SRPRA, TRIP13, NARS1, AIMP2, SRSF6, HSPA9, DDX19B,
TAF12, NME1, EML4, MRPS14, GATAD2B, SRRM1, GPATCH11, ARFGEF2, DAZAP1, POGZ, TRIP12, CCDC88C, MVP, SRP14, PEG3, NDC80, CSTF2, KIF27, ACTR1A, RTRAF, IQGAP1, RBM10, SUPT5H, PARVA, SNRPA1,
MARS1, SMIM20, SNUPN, SRP54, COPS5, HIP1R, CCT3, LUC7L, WDR18, CUL3, MTA2, PPP1R10, PHGDH, PHF5A, NUCLEOLIN, MED1, IGF2BP3, APBB1IP, HNRNPH2, C1orf35, YTHDF3, RAD21, SUMO2, KPNB1, DEPDC7,
EEF1A1, BZW1, SNRNP70, DMAP1, EBNA1BP2, PBRM1, EHHADH, CAPZA1, HSP90AB1, NSF, CAVIN1, TFAM, DDX6, EIF3F, HSPA8, NCOR1, TMPO, SSB, H3-3A, POLR2E, PDCD6IP, CPNE3, TSLIG3A, SHMT2, CSNK2B,
ALYREF, CNP, RPL13, U2AF2, PLOD1, CTNND1, POLR2B, CCNB1, PRPF4, LRRC40, HSPA1B, POLRMT, RPS8, EXOC7, SART1, DDX42, CCNT1, HKDC1, GTPBP4, TRUB1, INTS3, RARS2, LARP1, XRCC5, ILK,
BTAF1, NSUN2, SMC1A, HEXIM1, NFIC, TLN1, EIF2S1, SCAF4, PUS1, SRSF5, EXOSC4, VARS2, GEMIN5, RPS3, MYBBP1A, PUM2, HNRNPLL, OXSR1, SNRPB2, NCAPD2, KPNA2, YBX3, CPSF2, SIRT7, MTREX,
NR2C2, UBE2N, ABCF1, RPL23A, RFC2, TIAL1, H1-5, HSP90AA1, PSMC2, PUF60, RPA1, SMU1, EEF1E1, RBM15, PAK4, COPS6, TSR1, ME2, ZC3HAV1, EMG1, KIF2C, ATP5PB, RING1, CHD3, ATM,
COPA, PICALM, RBM8A, MRPS34, THOC1, EIF4E, POLE, LDLRAP1, ACTR2, FGFBP1, STAG1, LSM2, GTF3C2, HNRNPH3, NELFB, DSP, MRPS18B, EIF3C, RPS6KA4, HS2ST1, IFI16, SF3A3, PGD, BABAM1, PFKP,
DIAPH3, RPL17, SRP68, RPS7, DHX8, SEC31B, CAPRIN1, P3H1, SHROOM3, SLC25A3, THRAP3, KPNA1, TRIM25, PEG10, DDX39B, LARS1, PUS7, RFC5, RPL23, MICU1, ACTB, SF3B2, TJP2, UBAP2L, FUBP1,
GTF3C3, SNRPG, RPL8, RAD50, CCT5, SPTBN1, DNM2, RACGAP1, CCT8, COPS3, MARCKS, ACIN1, HIRA, NAA38, RPL19, BRD8, NOA1, FN1, LRRC47, FBL, GUF1, LUC7L3, UBA5, SQSTM1, YY1,
SNRPB, CPSF4, EPRS1, SETX, SMARCB1, ACLY, RPS6KB2, PURA, GCN1, DNAJA1, RTCB, CPSF3, RPS19, DDX23, TRMT2A, PRRC2C, CHD8, RRP12, NONO, SEPTIN9, SRRM2, ARRB1, SNRPD1, DDX21, RBM3,
NUP155, AFG2A, EIF4G2, SNRPA, AURKA, NELFA, NOP14, PRKAG1, NR2F2, PCF11, KIF21A, RPS11, KIF11, SUGT1, XPO6, EIF3G, PCBP1, CTNNA1, NSUN5, BUD31, TUBA3E, LSM6, EIF3H, RNF2, SEPTIN7,
RNMT, CTTN, BUB1B, INTS13, SKIC8, PSMC3, ATR, GTF3C1, DDX39A, KHSRP, PLRG1, LSM7, TBL1XR1, DNAJC13, MORF4L2, CDC5L, MRPS28, MCM3, DHX16, RPS6, HNRNPF, CCT6A, XRCC6, DKC1, TAOK1,
RPS3A, ENAH, LUC7L2, SMC4, DARS1, FMR1, MAP2K3, PRP4K, DUS3L, ALMS1, SERBP1, RPS15A, WIZ, PAXIP1, RPN1, CELF1, RPL31, HNRNPR, APBB1, CNOT1, TUBB4B, RPS26, SRSF11, NCOR2, MAD1L1,
IMP3, MSH2, MAGOH, SMARCE1, ANXA2, EXOC4, GVINP1, LDHB, SUB1, PSMC4, PPP1CA, PECR, EIF3B, TARDBP, RPL4, MED4, ANLN, DYNC1LI2, SRP19, RUVBL1, CIRBP, MAGED2, EFTUD2, HSP90B1, PSMD12,
TOP1, RPLP0, CKAP5, KMT2D, SMARCD1, MRPS35, NOLC1, ASPH, PARP1, EIF3L, RPL12, MOGS, EHD4, DIDO1, NCAPH, TMEM214, RBM14, HDLBP, LIMS1, SLIRP, HSPD1, TRAP1, AP1B1, BUD23, WDR33,
TFPI, FARP1, LMNA, RPL27A, ATRX, UBC, GTPBP1, DDX19A, NUP153, FYTTD1, CHEK1, LRRC59, SMARCA2, TAF15, FEN1, SPATS2L, SNW1, PRPF6, NPM1, PSMD1, RARS1, PRMT1, HSD17B4, RBM17, TUBA4A,
EEFSEC, NOP2, MRPS27, NOP9, PIK3R4, EIF3A, MRE11, NIBAN2, USP48, C1QBP, SPTAN1, LDHA, SF3A1, U2SURP, PPIL4, TSN, LRWD1, FASN, MATR3, MDN1, SFPQ, RFC3, GTPBP10, BZW2, EPS8L2,
TCP1, AFG2B, RSL1D1, BCAS2, HNRNPAB, CSK, SRPRB, UCHL5, CHD4, HBS1L, TCEA1, MTDH, POLR3D, RBBP6, SEH1L, RPS14, CAPG, SYNCRIP, HDAC1, PABPC4, XRN2, SMC3, FHOD1, ADNP, DDX41,
ETV6, ROCK2, UBE2M, RUVBL2, TPM2, SMN2, RBMX, NFKB1, CHD7, PLK1, IK, EIF4H, RAD18, PNLIPRP2, COL17A1, EIF3I, NR2F6, RBM4, SRP72, RPL35, HNRNPA3, SF3B1, PRKDC, AHNAK, CDK1,
HEXIM2, SMARCC1, PKN2, DNAJC8, PSMD13, PRPF40A, HNRNPC, SEC23B, BUB3, IGF2BP1, POLR2A, RPS17, RPS9, RIOK1, POLR3C, H1-10, HNRNPCL1, TSG101, POLR3A, LARP4, C19orf53, ZNF326, ARF4, PRPF19, EHD1,
EXOC3, MCM5, QARS, HNRNPM, MAP4, VIM, DHX9, DDX47, RBM19, CDC73, CDC27, RPS10, YTHDC1, TSLIG3B, RPS29, CDK12, PSMD2, CLASRP, POLR2H, MRPS12, CDC23, ZNF638, POLR1C, DCTN2, ETF1,
ARHGEF2, RPL38, NUDT21, USP39, HELLS, CCAR1, RECQL, GEMIN4, SNRPN, VRK1, CSTF3, MAP2K7, EIF4B, NUP37, DDX1, GATAD2A, DDX3X, RPL36, NUF2, FIP1L1, PWP1, RPL32, RPP30, BCLAF1, USP10,
HNRNPL, SRSF8, LSM3, CPT1A, CKAP4, KHDRBS1, DARS2, WDR5, TFB2M, DDX17, PELP1, CSDE1, SRP9, BYSL, RPL26, AIMP1, TRIM29, RAC3, CCT7, SMC2, CLP1, GULP1, ZC3H15, RBBP7, RBM42,
BCL7C, POP1, SRPK2, RPL7A, NIPBL, CPSF6, HNRNPD, DBR1, LAD1, NUSAP1, LSM14A, RBBP5, PDLIM7, HSPA12A, FXR1, APEX1, BRIX1, RPS23, SNRPF, P4HB, SRSF3, HNRNPUL2, PSPC1, INTS12, HTATSF1,
CAND1, TAF9, DROSHA, SMCHD1, NACC1, EIF5B, DPY30, PSMD3, MYO15B, ABCF3, GTF2I, BLM, CCT4, NELFCD, DDX54, RBM27, TRMT6, SYMPK, SSBP1, UPF1, RPL5, SON, ZNF787, PSMC6, POLD3,
PPP2R1A, ARHGEF1, ILF3, FASTKD2, RPL24, ESF1, UNC45A, CDK9, SNRPD2, TWF1, MYH9, MLKL, MRPS18C, TUBB, MBD3, PIP4K2A, EIF2S2, HNRNPA0, PSMC5, GSPT1, METTL13, SOX15, POLD1, H4C6, EIF4G1,
UPF2, RALY, PARP4, DPF2, SUPV3L1, TUBGCP3, SRSF4, PABPC1, DHRS2, VPS33B, DDX55, SF3B4, RPL3, CPSF1, RPL36A, ARAP1, HSDL2, PSMD11, CUL1, NUDC, RPP38, ZC3H4, NCAPG, SNRNP40, CRTAP,
RPS4X, PRPF8, OLA1, U2AF1, HNRNPDL, EXOC1, CSE1L, PTBP1, RPS25, SNRNP200, FERMT1, HNRNPH1, PAK1, EIF2S3, SMARCAD1, UBL4A, AQR, SAFB2, CDC42, EIF3M, ORC3, SHOC2, SRSF9, POLR2I, EIF3D,
TUBG1, ARID1A, RPS28, ACOT9, MSH6, DCTN1, PKP3, RCOR1, NMT1, H1-2, SRSF1, RPS13, HSPB1, EPPK1, TRMT61A, BUB1, STRAP, NOC4L, CWF19L1, DYNC1H1, UBE2Q1, S100A10, HNRNPA1, RBM45, ASF1A,
KIF4A, RBM39, MRPS2, HLTF, RPS18, ARF5, MLH1, TUBB3, EWSR1, SNRPD3, KARS1, ORC2, HMGB1, MPHOSPH10, KDM1A, EXOC2, DHX38, MRPS11, CRYBG1, AP3B1, RFC4, MRPS31, HMGB2, VCL, CCDC124,
COPG1, DIS3, SRSF2, HNRNPA2B1, CLPB, USP7, PSMC1, AKAP8, VASP, THOC2, SMARCC2, RAE1, DOCK1, MAP2K2, RCC1, SCYL2, POP5, DNM1L, EIF3E, GPKOW, KTI12, IARS1, SMARCA5, IGF2BP2, CDC16,
SF3B3, CDKN2AIP, KCTD12, ELAVL1, PNN, RPS4Y1, FUBP3, RIF1, H1-4, RPS24, INTS1, MRM1, MRPS23, YTHDC2, SRSF7, TUBA1C, G3BP1, EIF3K, API5, PNO1, EXOSC5, TRIM28, SREK1, ERH, EXOSC10,
IPO9, SF3B5, WAPL, COPB2, TTK, NOP53, DDX18, DRG1, AP2A1, DDX5, SNRPE, MRPS9, PLEC, SGPL1, ANXA7, ANAPC1, EXOSC6, DNAJC9, SND1, PPP2R1B, SNRPC, ILF2, HMGB3, IMPDH2, HNRNPU,
TUBGCP2, TUFM, CCT2, KIFBP, ACTL6A, MGME1, YARS2, PABPN1, SF3A2, IPO5, DIAPH1, TUBB1, COPG2, DHX15, EXOC5, CHD1L, EIF4A1, LRPPRC, POLDIP3, NBN, NME2, PCBP2, HDAC2, RPL22, MTHFD1,
ARCN1, DDX50, ATP5F1C, RPA2, RPA3, COLGALT1, AURKB, CHERP, RPS2, CCDC97, TTC33, DAP3, TRMT112, RANBP2, TOX4, RPS27, EIF4A3, CDK3, FANCI, PTCD3, RANGAP1, COPB1, BAZ1A, PARVB, GTF3C4,
CPSF7, TJP1

Gene list: DDX46
DEAD (Asp-Glu-Ala-Asp) box polypeptide 46. This gene encodes a member of the DEAD box protein family. DEAD box proteins, characterized by the conserved motif Asp-Glu-Ala-Asp (DEAD), are putative RNA helicases. They are implicated in a number of cellular processes involving alteration of RNA secondary structure, such as translation initiation, nuclear and mitochondrial splicing, and ribosome and spliceosome assembly. Based on their distribution patterns, some members of this family are believed to be involved in embryogenesis, spermatogenesis, and cellular growth and division. The protein encoded by this gene is a component of the 17S U2 snRNP complex; it plays an important role in pre-mRNA splicing. Multiple alternatively spliced transcript variants have been found for this gene. [provided by RefSeq, Jul 2014] (NCBI Entrez Gene Database, 9879)
Link: http://www.ncbi.nlm.nih.gov/gene/9879
